Organism: Homo sapiens
Source: Enrichr library Rummagene signatures
Set type: gene sets mined from supplementary tables of open-access papers
Resource: https://rummagene.com/

Labelled down (138):
ABHD8 ALX4 API5 ARHGAP12 ARHGAP15 BLVRB BMI1 BORCS6 BRCC3 BST2 CA2 CAB39 CCKAR CDH22 CERT1 CES1 CES1P1 CHL1 CHMP2B CITED1 CLIP3 CNMD COL9A3 COMMD3-BMI1 CREM
CTAG1A CTAG1B CTNNBIP1 CYP11A1 DCTN6 DDX60 DNAJC12 DOK5 DPYD DYNLT3 ECH1 EEF1A2 EFHD1 EGR1 EHHADH EPHA4 ESRP1 ETFB ETV1 FAM76A FOS GAS2 GAS7 GPD1L GPR162
GPR88 GPX3 GTF2A1L GTF2I H3C13 H3C14 H3C15 HOXB13 HS6ST1 ID4 IDH1 IFI27 IFI27L1 IFI27L2 IFI44L IFITM1 IFITM3 IL1R1 ISOC1 KANSL3 KCNJ16 KLF15 LANCL1 LMO3 LPAR2
MAOB MSRB2 MSX2 MVP MYH13 NDRG2 NENF NMNAT2 PADI2 PCDH8 PCP4 PDCD4 PDE4B PDE5A PEG3 PID1 PIK3R3 PLEKHA4 PLS1 PNMA8A PPARGC1A PRDX2 PRPF6 PRPH RXRG
S100A4 SCNN1A SELENOP SEMA3E SFXN1 SH3BGRL SIM1 SLC17A6 SLPI SNAI1 SNX4 SOCS2 SOX2 SSBP2 SSPN STON1 STON1-GTF2A1L SUCLG2 TEX14 TFAP2A TFF2 TMEM176A TMEM176B TNNT1 TNP1
TP63 TRAF3IP2 TRAPPC6A TRIM2 TRPS1 TSPAN1 TSPO TTC33 VAV3 WDR25 WFDC2 WNT16 ZNF423

Gene set: PMC8519939-41525 2021 248 MOESM5 ESM.xlsx-BMI1 DN V1 DN-Ensemble Gene ID
Study: PMC8519939
